Compound: PD135531
Species: Homo sapiens
Database: Probes & Drugs

Targets (4):
- FGFR1 (fibroblast growth factor receptor 1): biochemical pActivity 7.14
- MAP3K7 (mitogen-activated protein kinase kinase kinase 7): biochemical pActivity 5.83
- SRC (SRC proto-oncogene, non-receptor tyrosine kinase): covalent; biochemical pActivity 8.22
- YES1 (YES proto-oncogene 1, Src family tyrosine kinase): biochemical pActivity 8.26
